Neonatal severe cardiopulmonary failure due to mitochondrial methylation defect ORPHA:466784
Homo sapiens, Enrichr library Orphanet Augmented 2021

Set type: genes associated with a disease
Resource: http://www.orphadata.org/

Genes (101):
ANAPC10 ANAPC16 ARL14EP ATP5MJ BLOC1S2 C12orf43 C15orf61 CAMLG CFAP68 CHCHD7 CINP CMC1 COA8 COMMD1 COQ6 COX14 COX16 CUTC CWC15 CZIB DNAJC19 DRG1 EMC4 EMG1 EXOSC1
EXOSC7 FMC1 FUNDC2 GRPEL1 GTPBP8 HACL1 HIKESHI HSCB IMMP1L IMP4 ISCA2 LIAS LIPT1 LYRM4 MED6 MICOS10 MRM3 MRPL20 MRPL22 MRPL46 MRPL48 MRPL57 MRPS17 MRPS18C MRPS22
MRPS28 MRPS33 MTFMT NDUFA2 NDUFA9 NDUFAF5 NDUFB2 NDUFB8 NGDN NIT2 NUDCD2 OXNAD1 PDHB PIGH PMPCB POLR2F POP4 POP5 PPIE PSMD9 PSTK RABEPK RBM34 RBM48 RNF7
RPAIN RPP30 RPS29 RPUSD4 SELENOK SLC25A26 SMIM12 SMIM19 SMIM26 SRP19 SS18L2 SSBP1 STX8 SUPV3L1 TFB1M TMEM126A TMEM14B TMEM18 TMEM223 TOMM7 TRNAU1AP TSLIG1 UQCC5 USE1 ZNHIT3
ZSWIM7
